Organism: Caenorhabditis elegans
Source: WormBase anatomy annotations

Genes expressed here (46):
- ace-3 (Carboxylic ester hydrolase): WBPaper00049020
- ace-4 (Carboxylic ester hydrolase): WBPaper00049020
- acr-15 (Acetylcholine receptor subunit alpha-type acr-15): WBPaper00028761
- ceh-17 (Homeobox protein ceh-17): WBPaper00004283; WBPaper00060123 | enriched, WBPaper00061340
- ceh-24 (Homeobox protein ceh-24): WBPaper00003015; WBPaper00050847; WBPaper00052967; 2 more | enriched, WBPaper00061340
- cho-1 (High-affinity choline transporter 1): WBPaper00049020; WBPaper00060815
- cog-1 (Homeobox domain-containing protein): WBPaper00005610
- dma-1 (LRRCT domain-containing protein): enriched, WBPaper00061340 | uncertain, WBPaper00040470
- dop-2 (Dopamine receptor 2): WBPaper00006180; WBPaper00034731; WBPaper00060815
- dop-3 (Dopamine receptor 3): WBPaper00034731 | enriched, WBPaper00061340
- efn-2 (Ephrin RBD domain-containing protein): WBPaper00044067 | enriched, WBPaper00061340
- gab-1 (Gamma-aminobutyric acid receptor subunit beta): WBPaper00050266
- glr-4 (GLutamate Receptor family (AMPA)): WBPaper00060815
- gnrr-6 (G-protein coupled receptors family 1 profile domain-containing protein): WBPaper00059841
- goa-1 (Guanine nucleotide-binding protein G(o) subunit alpha): WBPaper00002141
- grk-2 (G protein-coupled receptor kinase 2): WBPaper00053144
- kal-1 (WAP-type 'four-disulfide core): WBPaper00059537
- knl-1 (Outer kinetochore KNL1 complex subunit knl-1): WBPaper00066835
- lgc-37 (Ligand-Gated ion Channel): WBPaper00050266
- lgc-56 (Ligand-Gated ion Channel;Ligand-gated ion channel 50): WBPaper00060815 | enriched, WBPaper00061340
- lgc-58 (Ligand-Gated ion Channel): WBPaper00015370
- lim-4 (LIM/homeobox protein lim-4): WBPaper00003593; WBPaper00060123 | enriched, WBPaper00061340
- lin-41 (Protein lin-41): WBPaper00061922
- ndc-80 (Kinetochore protein ndc-80): WBPaper00066835
- ocr-2 (Ion transport domain-containing protein): WBPaper00060815
- octr-1 (G-protein coupled receptors family 1 profile domain-containing protein): WBPaper00056593
- odr-2 (Homolog of Odr-2 (Two);Protein quiver;Protein sleepless): WBPaper00004498
- pdf-1 (Pigment dispersing factor homolog pdf-1): WBPaper00041718; WBPaper00060815
- rig-6 (Contactin rig-6): WBPaper00033047
- sax-3 (Protein sax-3): WBPaper00002997; WBPaper00060815 | enriched, WBPaper00061340
- ser-2 (G-protein coupled receptors family 1 profile domain-containing protein;Tyramine receptor Ser-2): WBPaper00006180; WBPaper00060815
- ser-3 (G-protein coupled receptors family 1 profile domain-containing protein): WBPaper00028562; WBPaper00056593
- ser-6 (G-protein coupled receptors family 1 profile domain-containing protein): WBPaper00044729; WBPaper00056593 | enriched, WBPaper00061340
- sro-1 (G-protein coupled receptors family 1 profile domain-containing protein): WBPaper00002314; WBPaper00060815
- sup-9 (Two pore potassium channel protein sup-9): WBPaper00006135
- syg-1 (Ig-like domain-containing protein;Synaptogenesis protein syg-1): WBPaper00033047
- unc-103 (Cyclic nucleotide-binding domain-containing protein;Potassium voltage-gated channel unc-103): WBPaper00027020
- unc-17 (Vesicular acetylcholine transporter unc-17): WBPaper00049020 | enriched, WBPaper00061340
- unc-29 (Acetylcholine receptor subunit beta-type unc-29): uncertain, WBPaper00042229
- unc-42 (Homeobox protein unc-42): WBPaper00061549 | enriched, WBPaper00061340
- unc-47 (Vesicular GABA transporter): WBPaper00050266
- unc-7 (Innexin;Innexin unc-7): WBPaper00034741
- unc-9 (Innexin;Innexin unc-9): WBPaper00034741 | enriched, WBPaper00061340
- unc-93 (Putative potassium channel regulatory protein unc-93): WBPaper00006135
- vab-8 (Kinesin-like protein vab-8): WBPaper00003058
- zag-1 (Zinc finger E-box-binding homeobox protein zag-1): WBPaper00055360; WBPaper00060123 | enriched, WBPaper00061340

Genes expressed here: WBPaper00060123 (11):
ceh-100 ceh-18 ceh-21 ceh-30 ceh-38 ceh-39 ceh-41 ceh-74 ceh-82 ceh-88 ceh-89

Genes expressed here: WBPaper00060123 | enriched, WBPaper00061340 (4):
- ceh-44 (Homeobox protein cut-like ceh-44)
- ceh-48 (One cut domain family member)
- ceh-58 (Homeobox domain-containing protein)
- zfh-2 (Zinc Finger and Homeobox;Zinc finger homeobox protein 4;Zinc finger protein)

Genes expressed here: enriched, WBPaper00061340 (283):
abts-1, acc-4, acs-20, acy-1, apl-1, arrd-17, atf-2, B0034.7, B0041.11, B0228.1, B0491.6, ben-1, bkip-1, C02F5.10, C02F5.12, C05C12.1, C05D10.4, C13F10.1, C13F10.5, C14C10.1, C15C8.5, C16D9.6, C17H12.3, C25A8.5, C25F6.1,
C26D10.6, C27B7.9, C29H12.6, C31H5.5, C35C5.10, C39F7.1, C42D4.18, C45G9.8, C46F11.6, C54E10.6, C55C3.8, cal-2, calf-1, cank-26, casy-1, ccdc-149, cdka-1, cdr-4, cest-19, cfim-2, cfz-2, clec-67, clec-80, clr-1, cmd-1,
crim-1, ctbp-1, D2007.2, del-1, dhs-19, dip-2, dpsm-1, E02A10.3, eat-16, egl-3, end-3, eva-1, F07A5.4, F07C4.10, F08F3.4, F09B9.5, F10E7.9, F13E9.11, F14B6.2, F15G9.1, F16F9.1, F20D6.8, F26E4.3, F28E10.1, F28F9.2,
F29A7.4, F29B9.12, F32B5.2, F32D1.3, F35H12.6, F36H1.11, F38B2.4, F39B2.3, F45E1.1, F46B6.2, F46H5.2, F52B10.3, F53H4.4, F54B3.4, F54E4.3, F56F10.2, F58H1.5, F59F5.5, fbxa-167, fbxb-117, fbxb-95, fkb-8, flp-27, fmi-1, fox-1,
ftt-2, glb-18, glb-32, glb-33, gpa-8, gpa-9, gpc-2, gplb-1, gpr-158, gsa-1, hil-7, hinf-1, his-37, his-41, hmg-11, hot-1, hot-9, hum-5, idpp-10, igcm-4, iglr-1, ilys-4, istr-1, jip-1, jkk-1,
jnk-1, K01F9.2, K08C9.5, K08E7.6, K09F6.13, K10C9.1, kpc-1, ldb-1, lec-3, lfi-1, lgc-47, lin-10, lron-13, lron-5, lron-9, M163.11, M163.8, mab-20, magu-3, mans-2, marc-4, max-1, max-2, mbl-1, mdl-1,
mei-1, mig-10, mkk-4, mps-2, msa-1, ncs-2, ngn-1, nhj-1, nlf-1, nlp-53, nlp-59, nmtn-1, npr-9, nrx-1, nsf-1, nssp-1, nssp-23, nssp-40, nssp-60, nssp-84, oig-5, parg-2, pcdr-1, pes-23, pfn-1,
pigx-1, plst-1, plx-2, pod-1, R02D5.1, R02F2.1, R07B1.11, R07E3.7, rabi-1, rga-9, rhgf-1, ric-19, ric-4, saeg-1, sbt-1, sdn-1, sem-4, ser-4, shc-2, slo-2, sng-1, soc-1, sol-2, srg-48, srsx-27,
srw-43, sto-4, syd-1, T01B4.3, T02E9.5, T06F4.1, T07F8.1, T08G11.3, T10B5.4, T10D4.15, T11F9.1, T19C3.3, T19D12.6, T19D12.9, T25B9.3, T26E3.10, T28D6.4, tag-180, tag-68, tba-1, tbc-7, tmed-13, tppp-1, trak-1, trp-1,
trpa-2, tsp-20, twk-13, twk-29, twk-43, twk-46, twk-49, ubh-1, ubh-2, ubql-1, uev-1, ugt-2, ugt-50, uig-1, ule-2, unc-10, unc-104, unc-115, unc-14, unc-24, unc-40, unc-41, unc-5, unc-57, unc-69,
unc-76, unc-79, vhp-1, W03G9.9, W04G5.8, W05E10.2, W05H12.1, Y17D7C.6, Y32H12A.6, Y34D9A.8, Y41D4B.24, Y44E3A.1, Y47D3A.20, Y47H10A.4, Y51F10.4, Y54E10BL.3, Y54G2A.26, Y57G11C.22, Y58A7A.1, Y59C2A.1, Y64G10A.7, Y67A10A.7, Y73B6BL.270, Y73F8A.5, ZC449.4,
ZC449.5, ZC487.1, ZK265.7, ZK287.1, ZK353.10, ZK673.11, ZK673.5, ZK813.4

Structure: SIAVL
Receives a few synapses in the ring, has a posteriorly directed process that runs sublaterally
Identifier: WBbt:0004985
Parent terms: is a SIA; is a head neuron; is a embryonic cell; part of ventral ganglion (ant)
